# caryopsis

Organism: Homo sapiens
Source: Harmonizome dataset TISSUES Text-mining Tissue Protein Expression Evidence Scores
Set type: tissue
Association: protein-tissue associations from automated text-mining of biomedical literature
Measurement: association by text-mining

Simple, dry, indehiscent fruit with a single seed that is fused to the ovary wall, example: wheat. (BRENDA Tissue and Enzyme Source Ontology, BTO_0000208)

Genes (117):
IQUB, C1QL3, SSH3, MGAM, TXNDC12, UNC45A, PNMA6A, SMAD1, EHD3, ATP6AP1, DERA, NME1, LRRC38, SERF1A, SERF1B, BSX, WAC, PRAMEF20, SSH1, PCMT1, SDHD, FGD1, ZFYVE1, STIL, GNAS,
C2, DNAH12, DNAH14, MPG, PLEKHB1, TXN, FASN, CERK, TECR, DNAH5, TMPRSS11D, LHX6, PALS1, SREBF1, NR2F1, PNMA1, PHF20, DNAH9, CHM, SDHAF2, DYNC1H1, KLHL2, MN1, LOX, CHMP2A,
PCNT, RAB1A, CCNT1, GGH, PLS1, ALB, LAP3, SOX6, LSS, PPAN, ADH1A, MX2, TRDN, CR1, LIF, SGPL1, NR2F2, SERPINB1, GAD1, GRIN2D, ACTB, GAPDH, GAD2, GREM2, PAOX,
NMB, TNFRSF11A, ACTG1, FXYD1, FBN2, PTBP1, TCN2, CFB, THRSP, TECTA, F2, MYLIP, OLR1, SQSTM1, RPS19, PGC, GOLPH3, SMG1, ARHGEF1, TARDBP, C1QBP, KAT2B, TEF, HMX1, TFAP2A,
INA, YBX1, PER3, CASP6, HLA-DMA, AMY2A, CTSG, BPI, GLA, NEFM, GOT1, HNF1B, PHB2, CALCR, TGM1, CLU, AANAT
